Abnormality of the liver
Homo sapiens, DisGeNET, all sources

UMLS: C4021780
Class: Finding

Score 0.3 or more (1):
CCDC47

Score 0.1 to 0.3 (74):
ABCA1, ADK, APOA1, BCHE, CCND1, BRCA1, BRCA2, ERCC4, FANCA, FANCC, FANCD2, FANCE, FANCB, FANCF, FANCG, GLB1, HPD, SP110, KIT, MYC, SLC11A2, PDGFRA, PEX1, PEX6, PEX10,
PEX12, PEX13, PEX14, SERPINA1, PEX19, PEX2, PEX5, RAD51, RAD51C, SDHA, SDHB, SDHC, TF, TSC1, TSC2, VHL, XRCC2, PEX3, PEX11B, PEX16, IFT140, FARSB, MAD2L2, IFT172, UBE2T,
POMP, DYNC2LI1, DYNC2I1, FANCL, RFWD3, FANCI, PEX26, IFT80, FANCM, WDR19, SLC39A8, NOD2, ABCG5, ABCG8, DYNC2H1, PALB2, TTC21B, NUBPL, BRIP1, SLX4, DYNC2I2, TICRR, CEP120, KIF7
